Gene list: Fluoropyrimidine activity
Species: Homo sapiens
Database: Harmonizome dataset WikiPathways Pathways 2024
Link: https://www.wikipathways.org/pathways/WP1601.html
Set type: pathway
Association: protein-pathway associations from curated pathways
Measurement: association by literature curation

Genes (33):
ABCC3, ABCC4, ABCC5, ABCG2, CDA, CES1, CES2, CYP2A6, DHFR, DPYD, DPYS, ERCC2, FPGS, GGH, MTHFR, PPAT, RRM1, RRM2, SLC22A7, SLC29A1, SMUG1, TDG, TK1, TP53, TYMP,
TYMS, UCK1, UCK2, UMPS, UPB1, UPP1, UPP2, XRCC3
